# PMC5919742 F7

Organism: Homo sapiens
Source: Enrichr library PFOCR Pathways 2023
Set type: genes read from a pathway figure of a published paper
Resource: https://pfocr.wikipathways.org/

Genes (12):
- ACP1 (acid phosphatase 1)
- ACP2 (acid phosphatase 2, lysosomal)
- ECH1 (enoyl-CoA hydratase 1)
- FBP1 (fructose-bisphosphatase 1)
- IDH1 (isocitrate dehydrogenase (NADP(+)) 1)
- MAS1 (MAS1 proto-oncogene, G protein-coupled receptor)
- MBP (myelin basic protein)
- PCK1 (phosphoenolpyruvate carboxykinase 1)
- PCK2 (phosphoenolpyruvate carboxykinase 2, mitochondrial)
- PGM5 (phosphoglucomutase 5)
- RGP1 (RGP1 partner of RAB6A GEF complex)
- UXS1 (UDP-glucuronate decarboxylase 1)

Study: PMC5919742
